# regulation of lymphocyte migration

Organism: Mus musculus
Source: Gene Ontology annotations
Aspect: biological process
Evidence codes: IBA biological aspect of ancestor; IEA electronic annotation; IMP mutant phenotype; ISO sequence orthology; ISS sequence or structural similarity

Any process that modulates the frequency, rate or extent of lymphocyte migration.

Genes annotated directly (4):
- Dsg4 (desmoglein 4): involved in, ISS; ISO; IEA
- Stk10 (serine/threonine kinase 10): involved in, IMP PMID:19255442; IBA; IEA; ISO
- Gcsam (germinal center associated, signaling and motility): involved in, IEA
- Msn (moesin): involved in, IEA; ISO

Further genes annotated to more specific terms (70):
Gpr15lg, Ripk3, Ccl20, Wnt5a, Aire, Wnk1, Adam17, Cd200, Cd99l2, Pycard, Apod, Aif1, Fadd, Ascl2, Cxcl13, Crkl, Cxcl12, Dock8, Adam8, Padi2, Itgb3, Crk, Tnfsf4, Cd200r1, Il27ra,
Cxcl14, Itga4, Ccl7, Tnfrsf14, Cd69, Med23, Mia3, Lgals9, App, Stk39, Ptgdr2, Il4, Ccl3, Spns2, Abl1, Xcl1, Ptk2b, Ecm1, Spn, Ccl21a, Ccl2, Lrch1, Nedd9, Ccl27a, Selenok,
Adam10, Wasl, Ripor2, Jam2, Akt1, Ccr6, Oxsr1, Rhoa, Tmem102, Klrk1, Ccl5, Abl2, Slc8b1, Cxcl10, Tnfsf14, Adtrp, P4hb, Madcam1, Ccr7, Ccr2

Identifier: GO:2000401
Parent terms: is a regulation of mononuclear cell migration
Regulates: regulates lymphocyte migration
Child terms with annotated genes: regulation of lymphocyte chemotaxis (26); negative regulation of lymphocyte migration (15); positive regulation of lymphocyte migration (47); regulation of T cell migration (53)
